Polyneuropathy
Homo sapiens, Enrichr library GeDiPNet 2023

Set type: genes associated with a disease
Resource: http://gedipnet.bicnirrh.res.in/

Genes (87):
- ABCD1 (ATP binding cassette subfamily D member 1)
- ABHD12 (abhydrolase domain containing 12, lysophospholipase)
- AGRN (agrin)
- AGTPBP1 (ATP/GTP binding carboxypeptidase 1)
- AIFM1 (apoptosis inducing factor mitochondria associated 1)
- ALAD (aminolevulinate dehydratase)
- ALDH18A1 (aldehyde dehydrogenase 18 family member A1)
- ARL6IP1 (ARL6 interacting reticulophagy regulator 1)
- BIVM-ERCC5 (BIVM-ERCC5 readthrough)
- BSCL2 (BSCL2 lipid droplet biogenesis associated, seipin)
- CD59 (CD59 molecule (CD59 blood group))
- CHAT (choline O-acetyltransferase)
- COL13A1 (collagen type XIII alpha 1 chain)
- COQ7 (coenzyme Q7, hydroxylase)
- CTDP1 (CTD phosphatase 1)
- CYP7B1 (cytochrome P450 family 7 subfamily B member 1)
- DARS2 (aspartyl-tRNA synthetase 2, mitochondrial)
- DGUOK (deoxyguanosine kinase)
- DHH (desert hedgehog signaling molecule)
- DMXL2 (Dmx like 2)
- EDNRB (endothelin receptor type B)
- EPO (erythropoietin)
- ERCC5 (ERCC excision repair 5, endonuclease)
- ERCC6 (ERCC excision repair 6, chromatin remodeling factor)
- ERCC8 (ERCC excision repair 8, CSA ubiquitin ligase complex subunit)
- FGD4 (FYVE, RhoGEF and PH domain containing 4)
- FUCA1 (alpha-L-fucosidase 1)
- GARS1 (glycyl-tRNA synthetase 1)
- GCLC (glutamate-cysteine ligase catalytic subunit)
- GDAP1 (ganglioside induced differentiation associated protein 1)
- GRM1 (glutamate metabotropic receptor 1)
- GSN (gelsolin)
- HINT1 (histidine triad nucleotide binding protein 1)
- HLA-DQA1 (major histocompatibility complex, class II, DQ alpha 1)
- HLA-DQB1 (major histocompatibility complex, class II, DQ beta 1)
- HYCC1 (hyccin PI4KA lipid kinase complex subunit 1)
- LDB3 (LIM domain binding 3)
- MT-ATP6 (mitochondrially encoded ATP synthase 6)
- MT-CO3 (mitochondrially encoded cytochrome c oxidase III)
- MT-CYB (mitochondrially encoded cytochrome b)
- MT-ND1 (mitochondrially encoded NADH dehydrogenase 1)
- MT-ND2 (mitochondrially encoded NADH dehydrogenase 2)
- MT-ND4 (mitochondrially encoded NADH dehydrogenase 4)
- MT-ND4L (mitochondrially encoded NADH 4L dehydrogenase)
- MT-ND5 (mitochondrially encoded NADH dehydrogenase 5)
- MT-ND6 (mitochondrially encoded NADH dehydrogenase 6)
- MTRFR (mitochondrial translation release factor in rescue)
- MYD88 (MYD88 innate immune signal transduction adaptor)
- MYO9A (myosin IXA)
- MYOT (myotilin)
- NAGS (N-acetylglutamate synthase)
- NGLY1 (N-glycanase 1)
- NMNAT2 (nicotinamide nucleotide adenylyltransferase 2)
- OPA1 (OPA1 mitochondrial dynamin like GTPase)
- PDK3 (pyruvate dehydrogenase kinase 3)
- PDYN (prodynorphin)
- PEX11B (peroxisomal biogenesis factor 11 beta)
- PEX12 (peroxisomal biogenesis factor 12)
- PEX7 (peroxisomal biogenesis factor 7)
- PIK3R5 (phosphoinositide-3-kinase regulatory subunit 5)
- PMM2 (phosphomannomutase 2)
- PNPLA6 (patatin like domain 6, lysophospholipase)
- POLG (DNA polymerase gamma, catalytic subunit)
- PPOX (protoporphyrinogen oxidase)
- PRPS1 (phosphoribosyl pyrophosphate synthetase 1)
- PSAP (prosaposin)
- REEP1 (receptor accessory protein 1)
- RPIA (ribose 5-phosphate isomerase A)
- SCO2 (synthesis of cytochrome C oxidase 2)
- SCP2 (sterol carrier protein 2)
- SEPTIN9 (septin 9)
- SETX (senataxin)
- SH3TC2 (SH3 domain and tetratricopeptide repeats 2)
- SLC12A6 (solute carrier family 12 member 6)
- SLC18A3 (solute carrier family 18 member A3)
- SLC25A1 (solute carrier family 25 member 1)
- SLC25A19 (solute carrier family 25 member 19)
- SLC5A7 (solute carrier family 5 member 7)
- SNAP25 (synaptosome associated protein 25)
- SNAP29 (synaptosome associated protein 29)
- SPG11 (SPG11 vesicle trafficking associated, spatacsin)
- SYT2 (synaptotagmin 2)
- TBC1D24 (TBC1 domain family member 24)
- TFG (trafficking from ER to golgi regulator)
- TRPV4 (transient receptor potential cation channel subfamily V member 4)
- TTR (transthyretin)
- VAMP1 (vesicle associated membrane protein 1)
